# PMC2952857-supp Gkq402 Suppl Tables S1 Warnatz.xls-5 HEK Expression Data-HGNC Symbol EPHA3

Organism: Homo sapiens
Source: Enrichr library Rummagene kinases
Set type: gene sets mined from supplementary tables of open-access papers
Resource: https://rummagene.com/

Genes (127):
KRTAP13-4, TMPRSS15, DNAJC28, PFKL, KRTAP19-6, USP25, JAM2, RWDD2B, OLIG2, BACH1, SIM2, HSF2BP, KCNJ6, MRAP, SOD1, CLDN8, SH3BGR, CHODL, SPATC1L, SLX9, SAMSN1, PCNT, PIGP, SLC19A1, ERG,
COL6A2, HLCS, MX1, NCAM2, ADAMTS5, NDUFV3, ABCG1, TFF1, KRTAP19-5, DOP1B, BTG3, ITGB2, GRIK1, MRPL39, RUNX1, KCNE2, CLDN14, ADAMTS1, KRTAP8-1, RSPH1, GET1, FAM3B, CRYAA, PCBP3, RIPK4,
CLDN17, HMGN1, TSPEAR, DNMT3L, CBR3, HEMK2, IGSF5, ETS2, PRMT2, C2CD2, SON, POFUT2, HSPA13, CXADR, CFAP410, OLIG1, TRPM2, CLIC6, SUMO3, CCT8, CHAF1B, TTC3, RIPPLY3, LRRC3, TFF3,
CBR1, MCM3AP, PCP4, DIP2A, IL10RB, BACE2, SETD4, RBM11, CBS, NRIP1, PTTG1IP, GART, KRTAP20-2, LCA5L, TFF2, IFNGR2, RRP1, CYYR1, B3GALT5, ATP5PF, UBASH3A, KRTAP19-3, MIS18A, IFNAR2, MX2,
AIRE, PDXK, ATP5PO, RCAN1, KCNE1, PRDM15, PAXBP1, TIAM1, DONSON, SYNJ1, KRTAP13-1, YBEY, S100B, MRPS6, FTCD, RRP1B, PWP2, PSMG1, KRTAP15-1, TMPRSS3, GATD3, KRTAP11-1, DSCAM, GABPA, LIPI,
KRTAP19-1, KRTAP13-2

Study: PMC2952857
